Organism: Rattus norvegicus
Source: Gene Ontology annotations
Aspect: molecular function
Evidence codes: IBA biological aspect of ancestor; IDA direct assay; IEA electronic annotation; IMP mutant phenotype; IPI physical interaction; ISO sequence orthology; ISS sequence or structural similarity

Genes annotated directly (4):
- Fabp1: enables, IMP PMID:12479568
- Akr1c2 (aldo-keto reductase family 1, member C2): enables, IBA; ISO
- Pla2g1b (phospholipase A2 group IB): enables, ISS; ISO
- Nr1h4 (nuclear receptor subfamily 1, group H, member 4): enables, IDA PMID:12718893; IPI with obeticholic acid PMID:12718893; IPI with 3-deoxychenodeoxycholic acid PMID:12718893; IEA; 2 more

Genes annotated directly: enables, ISO (4):
Akr1c1, Napepld, Pygl, Stard5

Genes annotated directly: enables, IBA (6):
Akr1c12 Akr1c12l1 Akr1c13 Akr1c14 Akr1c19 Akr1c3

Further genes annotated to more specific terms (2):
Tulp3, Vdr

GO term: bile acid binding
Binding to a bile acid, a steroid carboxylic acids occurring in bile.
Identifier: GO:0032052
Parent terms: is a monocarboxylic acid binding
Child terms with annotated genes: lithocholic acid binding (3); chenodeoxycholic acid binding (1)
